# arachidonic acid secretion (GO:0050482)

Organism: Mus musculus
Source: miEAA, GO Annotations indirect mature

microRNAs (5):
- mmu-miR-124-3p
- mmu-let-7d-5p
- mmu-miR-741-3p
- mmu-miR-324-3p
- mmu-miR-503-5p
